Parabacteroides distasonis ATCC 8503: curated Gene Ontology annotations
Source: UniProt-GOA
Evidence codes: EXP inferred from experiment; ISS sequence or structural similarity

glycerol metabolic process (biological process, GO:0006071)
- glpK (Glycerol kinase): involved in, ISS

3-dehydroquinate synthase activity (molecular function, GO:0003856)
- aroB (3-dehydroquinate synthase): enables, ISS

glycerol kinase activity (molecular function, GO:0004370)
- glpK: enables, ISS

homoserine O-acetyltransferase activity (molecular function, GO:0004414)
- metAA (Homoserine O-acetyltransferase): enables, EXP PMID:28581482

cytoplasm (cellular component, GO:0005737)
- aroB: located in, ISS
